Ctps2
Mus musculus, miEAA, NPInter mature

microRNAs (9):
mmu-miR-293-5p, mmu-miR-6361, mmu-miR-292a-5p, mmu-miR-290a-5p, mmu-miR-5124b, mmu-miR-6413, mmu-miR-6410, mmu-miR-24-3p, mmu-miR-6369
